Disease: pontocerebellar hypoplasia type 2A
Species: Rattus norvegicus
Database: Rat Genome Database disease ontology annotations
Description: A severe pontocerebellar hypoplasia that is characterized by progressive microcephaly, chorea, epilepsy and hyperreflexia, has material basis in autosomal recessive inheritance of mutation in the TSEN54 gene.
Identifier: DOID:0060267
Synonyms: PCH2A; pontocerebellar hypoplasia with progressive cerebral atrophy; Volendam neurodegenerative disease
Parent terms: is a autosomal recessive disease; is a pontocerebellar hypoplasia type 2
Evidence codes: ISO sequence orthology

Genes annotated directly (2):
- Tsen54 (tRNA splicing endonuclease subunit 54): ISO from CTD; ISO from OMIM; ISO from ClinVar PMID:18414213
- Vps53 (VPS53 subunit of GARP complex): ISO from ClinVar PMID:25741868
